microRNA set: GO0016788 hydrolase activity acting on ester bonds
Species: Mus musculus
Database: miEAA, miRWalk GO mature

microRNAs (4):
mmu-miR-15a-5p mmu-miR-181a-5p mmu-miR-24-3p mmu-miR-324-3p
